Kogia sima: curated Gene Ontology annotations
Source: UniProt-GOA
Evidence codes: ISS sequence or structural similarity

cytoplasm (cellular component, GO:0005737)
- SRY (Sex-determining region Y protein): located in, ISS

mitochondrial inner membrane (cellular component, GO:0005743)
- MT-CYB (Cytochrome b): located in, ISS

nuclear speck (cellular component, GO:0016607)
- SRY: located in, ISS

nucleus (cellular component, GO:0005634)
- SRY: located in, ISS

sarcoplasm (cellular component, GO:0016528)
- MB (Myoglobin): located in, ISS

removal of superoxide radicals (biological process, GO:0019430)
- MB: involved in, ISS

nitrite reductase activity (molecular function, GO:0098809)
- MB: enables, ISS

oxygen carrier activity (molecular function, GO:0005344)
- MB: enables, ISS

peroxidase activity (molecular function, GO:0004601)
- MB: enables, ISS
